Compounds and their targets, Probes & Drugs
Organism: Homo sapiens
Each line gives the genes, then the name.

TBXAS1 (biochemical pActivity 7.41); TBXA2R (biochemical pActivity 9.4) -> ICX5609243
TBXAS1 (biochemical pActivity 7.47); CYP11B1 (biochemical pActivity 4.0) -> PD086292
TBXAS1 (biochemical pActivity 7.55) -> DAZMEGREL
TBXAS1 (biochemical pActivity 7.58); TBXA2R (biochemical pActivity 4.94) -> ISBOGREL
TBXAS1 (biochemical pActivity 7.82); CYP11B1 (biochemical pActivity 5.7) -> UK 34787
TBXAS1 (biochemical pActivity 7.92) -> CGS 12970
TBXAS1 (biochemical pActivity 7.92); TBXA2R (biochemical pActivity 8.11) -> GR 32191
TBXAS1 (biochemical pActivity 8.25) -> ISBOGREL
TBXAS1 (biochemical pActivity 8.7) -> CGS 15435
TBXAS1 (biochemical pActivity 8.7); TBXA2R (biochemical pActivity 7.98) -> CGS-22652
TBXAS1 (inhibitor) -> CAMONAGREL
TBXAS1 (inhibitor) -> ROLAFAGREL
TBXAS1 (inhibitor; biochemical pActivity 8.06) -> IMITRODAST
TBXAS1 (inhibitor; biochemical pActivity 8.4; drug target); MAPK14 (inhibitor) -> OZAGREL
TBXAS1 (inhibitor; biochemical pActivity 8.7) -> compound 10a [PMID: 1447738]
TBXAS1 (modulator) -> SATIGREL
TBXT (biochemical pActivity 6.34); ALOX5AP (inhibitor; biochemical pActivity 8.77; cellular pActivity 8.06) -> BI 665915
TBXT (inhibitor; biochemical pActivity 5.1) -> compound 10 [PMID: 39952925]
TC00.1047053507019.40 (inhibitor; covalent) -> PD193114
TC00.1047053507019.40 (inhibitor; covalent) -> PD193500
TCDB (biochemical pActivity 5.48) -> PHYTIC ACID
TCDB (inhibitor; covalent) -> PD193630
TCTS-154 (inhibitor; covalent) -> PD194379
TDO2 (biochemical pActivity 5.2) -> PMID29473428-Compound-4
TDO2 (biochemical pActivity 5.36); IDO1 (biochemical pActivity 5.76) -> NSC335048
TDO2 (biochemical pActivity 5.4); IDO1 (biochemical pActivity 6.0) -> PD011611
TDO2 (biochemical pActivity 5.44; cellular pActivity 4.16); IDO1 (biochemical pActivity 7.15; cellular pActivity 7.47) -> IDO5L
TDO2 (biochemical pActivity 5.84); IDO1 (biochemical pActivity 7.32) -> PD241962
TDO2 (biochemical pActivity 6.04); IDO1 (biochemical pActivity 7.6) -> PD241326
TDO2 (biochemical pActivity 6.33); IDO1 (biochemical pActivity 6.95) -> PD241464
TDO2 (biochemical pActivity 6.41); IDO1 (biochemical pActivity 7.59) -> PD241340
TDO2 (biochemical pActivity 6.4; cellular pActivity 6.55); IDO1 (biochemical pActivity 7.29) -> PD040103
TDO2 (biochemical pActivity 6.57); IDO1 (biochemical pActivity 8.27) -> PD241234
TDO2 (biochemical pActivity 6.67); IDO1 (biochemical pActivity 7.75) -> PD134497
TDO2 (biochemical pActivity 6.79; cellular pActivity 7.11) -> PD177128
TDO2 (biochemical pActivity 6.85; cellular pActivity 7.07) -> PD242797
TDO2 (biochemical pActivity 7.42); IDO1 (biochemical pActivity 8.01; cellular pActivity 7.12) -> IDO/TDO-IN-1
TDO2 (biochemical pActivity 7.78); IDO1 (biochemical pActivity 7.78; cellular pActivity 8.02) -> Imidazo[1,5-a]pyridine derivative 1
TDO2 (cellular pActivity 4.75) -> trans-3-Indoleacrylic acid
TDO2 (cellular pActivity 4.89) -> PD242953
